# Regulation of Interleukin-13 Production (GO:0032656)

Organism: Homo sapiens
Source: Enrichr library GO Biological Process 2026
Set type: genes annotated to a Gene Ontology biological process
Resource: http://www.geneontology.org/

Genes (23):
- GATA3 (GATA binding protein 3)
- HLA-E (major histocompatibility complex, class I, E)
- IFNA2 (interferon alpha 2)
- IFNL1 (interferon lambda 1)
- IL17B (interleukin 17B)
- IL17RA (interleukin 17 receptor A)
- IL17RB (interleukin 17 receptor B)
- IL18 (interleukin 18)
- IL19 (interleukin 19)
- IL20RA (interleukin 20 receptor subunit alpha)
- IL20RB (interleukin 20 receptor subunit beta)
- IL4 (interleukin 4)
- IRF4 (interferon regulatory factor 4)
- LEF1 (lymphoid enhancer binding factor 1)
- LGALS9 (galectin 9)
- LILRA5 (leukocyte immunoglobulin like receptor A5)
- PRKCZ (protein kinase C zeta)
- RARA (retinoic acid receptor alpha)
- SPHK2 (sphingosine kinase 2)
- TNFRSF21 (TNF receptor superfamily member 21)
- TNFSF4 (TNF superfamily member 4)
- TRAF3IP2 (TRAF3 interacting protein 2)
- TSLP (thymic stromal lymphopoietin)
